# hsa-miR-1538

Organism: Homo sapiens
Source: Harmonizome dataset TargetScan Predicted Conserved microRNA Targets
Set type: microRNA
Association: target gene-microRNA associations predicted using conserved miRNA seed sequences
Measurement: association by computational motif search

microRNA 1538. microRNAs (miRNAs) are short (20-24 nt) non-coding RNAs that are involved in post-transcriptional regulation of gene expression in multicellular organisms by affecting both the stability and translation of mRNAs. miRNAs are transcribed by RNA polymerase II as part of capped and polyadenylated primary transcripts (pri-miRNAs) that can be either protein-coding or non-coding. The primary transcript is cleaved by the Drosha ribonuclease III enzyme to produce an approximately 70-nt stem-loop precursor miRNA (pre-miRNA), which is further cleaved by the cytoplasmic Dicer ribonuclease to generate the mature miRNA and antisense miRNA star (miRNA*) products. The mature miRNA is incorporated into a RNA-induced silencing complex (RISC), which recognizes target mRNAs through imperfect base pairing with the miRNA and most commonly results in translational inhibition or destabilization of the target mRNA. The RefSeq represents the predicted microRNA stem-loop. [provided by RefSeq, Sep 2009] (NCBI Entrez Gene Database, 100302119)

Genes (18):
- ZNF747 (zinc finger protein 747)
- SHF (Src homology 2 domain containing F)
- MYO1C (myosin IC)
- SHANK3 (SH3 and multiple ankyrin repeat domains 3)
- ISOC2 (isochorismatase domain containing 2)
- SRSF2 (serine and arginine rich splicing factor 2)
- SLC2A1 (solute carrier family 2 member 1)
- BAZ2A (bromodomain adjacent to zinc finger domain 2A)
- TLX3 (T cell leukemia homeobox 3)
- SPI1 (Spi-1 proto-oncogene)
- AGAP3 (ArfGAP with GTPase domain, ankyrin repeat and PH domain 3)
- CUX1 (cut like homeobox 1)
- PPFIA3 (PPFI scaffold protein A3)
- DLGAP3 (DLG associated protein 3)
- CNTFR (ciliary neurotrophic factor receptor)
- MEX3A (mex-3 RNA binding family member A)
- FOXP4 (forkhead box P4)
- CTC1 (CST telomere replication complex component 1)

Link: http://www.targetscan.org/cgi-bin/targetscan/vert_70/targetscan.cgi?mirg=hsa-miR-1538
